microRNA set: GO0016810 hydrolase activity acting on carbon nitrogen but not peptide bonds
Species: Mus musculus
Database: miEAA, miRWalk GO mature

microRNAs (11):
mmu-miR-301b-3p, mmu-miR-17-5p, mmu-miR-758-3p, mmu-miR-19b-3p, mmu-miR-149-5p, mmu-miR-340-5p, mmu-miR-124-3p, mmu-miR-324-3p, mmu-miR-425-5p, mmu-miR-541-5p, mmu-miR-362-5p
